# Highly expressed in Preadipocyte

Organism: Homo sapiens
Source: miEAA, Cellular miRNAome Highly expressed mature

microRNAs (12):
hsa-let-7a-5p hsa-let-7f-5p hsa-miR-100-5p hsa-miR-10a-5p hsa-miR-10b-5p hsa-miR-125b-5p hsa-miR-127-3p hsa-miR-143-3p hsa-miR-199a-3p hsa-miR-21-5p hsa-miR-22-3p hsa-miR-26a-5p
